acetylcholine-gated monoatomic cation-selective channel activity
Sus scrofa, Gene Ontology annotations

Selectively enables the transmembrane transfer of a cation by a channel that opens upon binding acetylcholine.

Identifier: GO:0022848
Synonyms: acetylcholine-activated cation-selective channel activity; acetylcholine-gated cation channel activity; ionotropic acetylcholine receptor activity; nAChR; nicotinergic acetylcholine receptor activity; nicotinic acetylcholine-activated cation-selective channel activity
Parent terms: is a excitatory extracellular ligand-gated monoatomic ion channel activity; is a postsynaptic neurotransmitter receptor activity; is a ligand-gated monoatomic cation channel activity; is a transmitter-gated monoatomic ion channel activity involved in regulation of postsynaptic membrane potential
Aspect: molecular function
Evidence codes: IBA biological aspect of ancestor; IEA electronic annotation

Genes annotated directly: contributes to, IBA | enables, IEA (9):
- CHRNA2 (cholinergic receptor nicotinic alpha 2 subunit)
- CHRNA3 (cholinergic receptor nicotinic alpha 3 subunit)
- CHRNA4 (cholinergic receptor nicotinic alpha 4 subunit)
- CHRNA6 (cholinergic receptor nicotinic alpha 6 subunit)
- CHRNA7 (cholinergic receptor nicotinic alpha 7 subunit)
- CHRNA9 (cholinergic receptor nicotinic alpha 9 subunit)
- CHRNB2 (cholinergic receptor nicotinic beta 2 subunit)
- CHRNG (cholinergic receptor nicotinic gamma subunit)
- LOC100512810 (acetylcholine receptor subunit epsilon)

Genes annotated directly: contributes to, IBA; IEA | enables, IEA (6):
CHRNA1, CHRNA10, CHRNA5, CHRNB1, CHRNB3, CHRND
